chronic inflammatory response
Rattus norvegicus, Gene Ontology annotations

Inflammation of prolonged duration (weeks or months) in which active inflammation, tissue destruction, and attempts at repair are proceeding simultaneously. Although it may follow acute inflammation, chronic inflammation frequently begins insidiously, as a low-grade, smoldering, often asymptomatic response.

Identifier: GO:0002544
Parent terms: is a inflammatory response
Child terms with annotated genes: granuloma formation (3); chronic inflammatory response to antigenic stimulus (5)
Aspect: biological process
Evidence codes: IBA biological aspect of ancestor; IEA electronic annotation; IEP expression pattern; IMP mutant phenotype; ISO sequence orthology

Genes annotated directly (16):
- Nfkbiz (NFKB inhibitor zeta): involved in, IEA; ISO
- Vnn1 (vanin 1): involved in, IEA; ISO
- Ptges (prostaglandin E synthase): involved in, IEP PMID:12707354
- S100a9 (S100 calcium binding protein A9): involved in, IEP PMID:8343166; IBA
- Gja1 (gap junction protein, alpha 1): involved in, IMP PMID:23165424
- Ccl5 (C-C motif chemokine ligand 5): involved in, IEP PMID:17164972
- Spn (sialophorin): involved in, IEP PMID:10486239
- Vcam1 (vascular cell adhesion molecule 1): involved in, IEP PMID:10706728
- Ccl2 (C-C motif chemokine ligand 2): involved in, IEP PMID:15104336
- Thbs1 (thrombospondin 1): involved in, IEA; ISO
- S100a8 (S100 calcium binding protein A8): involved in, IEP PMID:8343166
- Bdnf (brain-derived neurotrophic factor): involved in, IEP PMID:20223282
- Scn11a (sodium voltage-gated channel alpha subunit 11): involved in, ISO
- Camp (cathelicidin antimicrobial peptide): involved in, ISO
- Gstcd (glutathione S-transferase, C-terminal domain containing): involved in, IBA; IEA; ISO
- Ccl11 (C-C motif chemokine ligand 11): involved in, IEP PMID:10861753

Further genes annotated to more specific terms (8):
Abcc1 Ahcy Cebpb Il1b Il1rn Orm1 Tnf Unc13d
